Organism: Homo sapiens
Source: DoRothEA, low-confidence levels D and E
Confidence scale: A (highest, curated) to E (lowest, predicted from motifs or co-expression)

Confidence E, positive mode of regulation (643):
ABCA5, ABHD18, ACAD8, ADPGK, AGO2, AGO3, AGO4, AHI1, AKAP8, AKAP9, ALG13, ANGEL2, ANKHD1, ANKHD1-EIF4EBP3, ANKLE2, ANKRA2, ANKRD11, ANKRD12, ANKRD13C, ANKRD17, ANKRD28, ANKRD49, AP1G1, APPL2, ARAP2,
AREL1, ARFGEF1, ARGLU1, ARHGAP26, ARID2, ARIH2, ARL2, ARMC8, ASB14, ASXL1, ATAD2B, ATG12, ATG14, ATG2B, ATP6V0A2, ATR, ATXN3, ATXN7, AVL9, BAZ1A, BAZ2A, BCLAF1, BCLAF3, BLOC1S6, BLTP3A,
BNIP2, BRAF, BRD1, BRWD1, BRWD3, BTAF1, C1orf52, C2orf68, C9orf72, CALR, CAPN7, CASP2, CASP8, CBLB, CCAR1, CCDC18, CCDC57, CCDC66, CCNC, CCNL1, CCNL2, CCNT1, CCNT2, CD46, CD47,
CDC42SE1, CDK12, CDK13, CELF1, CENATAC, CEP95, CEPT1, CFLAR, CHCHD2, CHD1, CHD2, CHD9, CHFR, CHMP4A, CIAO1, CLDND1, CLIP4, CNOT2, COG3, CPSF6, CRAMP1, CREBZF, CTTN, CUL4A, CWC25,
CXorf38, DAD1, DCAF16, DCAF5, DCAF8, DCLRE1C, DCP2, DCUN1D2, DCUN1D4, DDHD1, DDI2, DDX17, DDX39B, DDX42, DDX46, DDX47, DDX5, DELE1, DENND4A, DGKH, DHX15, DHX33, DHX36, DHX38, DICER1,
DIDO1, DIS3, DMTF1, DNAJB14, DNAJC2, DOP1A, DYNLL1, DYNLRB1, EBLN2, ECHS1, EDC4, EDEM1, EDRF1, EIF2A, EIF2B1, EIF2B5, ELK4, ENTPD4, ENY2, EOGT, ERN1, ERVK3-1, ETAA1, EWSR1, EXOC3,
EXOSC10, EXOSC2, EXOSC8, FAF2, FAM184B, FAM193A, FAM199X, FAM219B, FAM221A, FAM76B, FAM91A1, FARS2, FBXO9, FBXW2, FKTN, FLVCR1, FNBP4, FNTA, FOXJ3, FSAF1, FUBP1, FUS, FYRD1, GABPB1, GAN,
GAPVD1, GGNBP2, GK5, GLMN, GNAS, GOLGA4, GOLGA6L9, GOLGB1, GOLT1B, GON4L, GPATCH2L, GPATCH8, GRIPAP1, GTF2IRD2, GTF3C2, HAUS6, HECTD1, HGS, HGSNAT, HNRNPD, HNRNPDL, HNRNPH1, HNRNPL, HSPA14, HSPBAP1,
HYCC2, IKZF5, ILF3, ILKAP, INO80D, IRAK4, IREB2, IRGQ, IST1, ITSN2, JMJD1C, KANSL3, KCTD3, KDM1A, KDM2A, KHDC4, KHNYN, KIAA0586, KICS2, KIN, KLHDC4, KMT2B, KMT2D, KRABD5, KRIT1,
LARP4B, LGALS8, LRCH3, LRIG2, LRRC39, LSM8, LTO1, LUC7L2, LUC7L3, LY6G5B, MAML1, MAN2C1, MAP3K7, MAP4K5, MAPK8, MAPKAPK5, MARCHF1, MARCHF6, MARK3, MASP2, MBD4, MBTD1, MCM3AP, MDM2, MDM4,
MED23, MED28, MED6, METTL3, MFN1, MFSD8, MIER3, MON2, MOSMO, MRPL17, MRRF, MSL3, MTCP1, MTMR1, MTMR10, MTMR7, MTMR9, MTX3, MYSM1, N4BP2, N4BP2L2, NAA16, NAA25, NAA35, NAE1,
NASP, NAXE, NBPF10, NBPF12, NBPF19, NBPF9, NCBP3, NDST2, NDUFA10, NDUFA12, NDUFAF7, NECAP1, NEU3, NFATC2IP, NFE2L3, NFX1, NIPBL, NIT2, NKTR, NME9, NOL8, NOM1, NOP14, NPAT, NPEPPS,
NR2C1, NR2C2, NRDE2, NSMAF, NUP107, NUP205, NUP42, NUP43, NUP50, NUP58, NUP85, ODR4, OGT, ORMDL1, OST4, OTUD3, OTUD4, OTUD6B, PABIR2, PAFAH1B1, PAN3, PARK7, PAXBP1, PCF11, PCGF3,
PCSK7, PDCD2, PDCD6IP, PEX1, PFDN1, PHF10, PHF20L1, PHF8, PIAS2, PIGG, PIGL, PIK3C3, PIKFYVE, PIP5K1A, PITRM1, PMPCB, PNISR, PNN, POLR2B, POLR3E, POM121, POM121C, PP2D1, PPFIA1, PPHLN1,
PPP4R3A, PPP6R3, PPWD1, PRDM15, PRDM2, PRDX2, PRKAA1, PRMT3, PROSER1, PROSER3, PRP4K, PRPF38B, PRPF39, PRPF40A, PRRC2C, PSMD5, PSMD6, PSME4, PTAR1, PTPN1, PTPN2, PURB, QRICH1, R3HCC1L, RAB11FIP2,
RAB2B, RABGGTB, RAD54L2, RAF1, RALGAPB, RAP2C, RARS2, RASA1, RASA2, RBAK, RBBP6, RBM17, RBM25, RBM26, RBM28, RBM33, RBM34, RBM39, RBSN, RC3H1, RC3H2, RCOR3, RELCH, REV1, RFWD3,
RIC1, RICTOR, RIF1, RINT1, RIPK1, RMP64, RNF149, RNMT, RNPC3, ROMO1, RPAIN, RPAP2, RPS6KA5, RPS6KB1, RSPRY1, RSRC2, RUFY2, SACM1L, SAP30BP, SART3, SCAF11, SCYL2, SEC16A, SEC22B, SEC23IP,
SEC24C, SEC61A2, SECISBP2, SELENOI, SENP2, SENP5, SENP6, SEPSECS, SETD5, SETD6, SETDB1, SF1, SF3B1, SFPQ, SFSWAP, SFT2D2, SIN3B, SKIC3, SLC11A2, SLC25A16, SLC25A46, SLC30A7, SLC30A9, SLC37A3, SLC4A5,
SLC9A8, SLTM, SMC5, SMG1, SMNDC1, SMURF2, SNIP1, SNRPA1, SNRPC, SOCS4, SOD1, SPCS3, SREK1, SRRM2, SRSF1, SRSF10, SRSF11, SRSF2, SRSF4, SRSF5, SS18, SS18L1, STRADA, STX16-NPEPL1, SUGP2,
SUN1, SUPT16H, SUPT7L, SUPV3L1, SZT2, TAB3, TADA2A, TAF11, TAF1D, TAF2, TARDBP, TASOR2, TBC1D20, TBK1, TBP, TCERG1, TDG, TENT2, TENT4A, TEPSIN, TEX10, THOC2, TIAL1, TM2D1, TMEM161B,
TMEM165, TMEM168, TMEM212, TMEM41B, TMX3, TNKS, TNKS2, TNPO2, TNRC6A, TPP2, TRIM13, TRIM33, TRIM38, TRIM39, TRIM44, TRIM52, TRIT1, TRMT11, TRMT13, TRNT1, TRPM7, TSLIG2, TSSK4, TSTD2, TTC14,
TTC17, TTC19, TUT7, TXLNG, TYW5, U2AF1, U2SURP, UBA3, UBE2G2, UBE2V1, UBE4A, UBN2, UBP1, UBR2, UBXN4, UBXN7, UFM1, UHRF2, USP15, USP16, USP24, USP3, USP33, USP42, USP45,
USP48, USP49, USP8, USPL1, VAMP4, VCPKMT, VPS13A, VPS13C, VPS36, VPS54, WASHC4, WDFY2, WDR11, WDR19, WDR20, WDR26, WDR33, WDR36, WDR37, WDR55, WDR73, WDR75, WDR91, WHAMM, WSB1,
WTAP, XPNPEP1, XPO4, XRN1, YTHDC2, ZBED5, ZBTB11, ZBTB35, ZBTB43, ZBTB44, ZBTB5, ZC3H11A, ZC3H8, ZCCHC8, ZDHHC17, ZDHHC6, ZFC3H1, ZFYVE27, ZKSCAN1, ZKSCAN8, ZMYM2, ZMYM6, ZNF12, ZNF121, ZNF136,
ZNF160, ZNF169, ZNF207, ZNF224, ZNF23, ZNF234, ZNF26, ZNF264, ZNF280C, ZNF302, ZNF326, ZNF333, ZNF33A, ZNF343, ZNF345, ZNF354B, ZNF37A, ZNF394, ZNF397, ZNF431, ZNF432, ZNF451, ZNF529, ZNF562, ZNF566,
ZNF567, ZNF587, ZNF611, ZNF621, ZNF7, ZNF700, ZNF708, ZNF721, ZNF791, ZNF8, ZNF800, ZNG1A, ZNG1C, ZRANB2, ZSCAN25, ZSCAN29, ZSWIM8, ZZEF1

Transcription factor: ZNF655 (zinc finger protein 655)
